# decreased lymph node number

Organism: Mus musculus
Source: Mouse Genome Informatics, Mammalian Phenotype annotations of single-gene genotypes

fewer than the normal number of lymph nodes

Genes whose perturbation gives this phenotype (4):
- Nfkb2 (nuclear factor of kappa light polypeptide gene enhancer in B cells 2, p49/p100): Nfkb2<Lym1>/Nfkb2<+> PMID:18025196; Nfkb2<Lym1>/Nfkb2<Lym1> PMID:18025196
- Cxcl13 (C-X-C motif chemokine ligand 13): Cxcl13<tm1Cys>/Cxcl13<tm1Cys> PMID:10917533
- Id2 (inhibitor of DNA binding 2): Id2<tm1Yyk>/Id2<tm1Yyk> PMID:10067894
- Traf6 (TNF receptor-associated factor 6): Traf6<tm1Jino>/Traf6<tm1Jino> PMID:10421844

Identifier: MP:0002219
Synonyms: reduced lymph node number
Parent terms: is a abnormal lymph node number
